# Amputation Stumps

Organism: Homo sapiens
Source: DisGeNET, all sources
Class: Acquired Abnormality

Score below 0.1, mostly text-mined (11):
ALK, CDKN1B, DCTN1, IL1B, SUMO3, STAT3, TP53BP1, UBE2I, CIB1, NMNAT2, CLDN15

UMLS: C0002690
